Organism: Mus musculus
Source: TransmiR v3, ChIP-seq

Level 1: binding at a predicted promoter (1):
mmu-mir-6236

Transcription factor: Srsf1 (serine and arginine-rich splicing factor 1)
